activin responsive factor complex
Canis lupus familiaris, Gene Ontology annotations

A transcriptionally active complex that binds to an activin response element (ARE) in the promoter of target genes, and is composed of two SMAD2 proteins, one SMAD4 protein and a Forkhead activin signal transducer (FAST) transcription factor.

Identifier: GO:0032444
Synonyms: ARF complex
Parent terms: is a RNA polymerase II transcription regulator complex
Aspect: cellular component
Evidence codes: IBA biological aspect of ancestor; IEA electronic annotation

Genes annotated directly (2):
- FOXH1 (forkhead box H1): part of, IBA; IEA
- SMAD4 (SMAD family member 4): part of, IEA
